# IL2L(WBbt:0004541)

Organism: Caenorhabditis elegans
Source: WormEnrichr library Anatomic Associations WormBase 2018
Set type: genes associated with an anatomical structure

Genes (24):
inx-18 unc-5 dyf-3 npr-5 osm-3 unc-103 cha-1 pnc-1 mapk-15 kpc-1 npr-1 cho-1 srab-12 ncr-1 daf-25 unc-17 daf-38 ace-3 daf-37 lgc-53 gcy-19 dop-6 nas-13 ace-4
